# lithium ion binding

Organism: Gallus gallus
Source: Gene Ontology annotations
Aspect: molecular function
Evidence codes: IEA electronic annotation

Binding to a lithium ion (Li+).

Genes annotated directly (1):
- PDXK (pyridoxal (pyridoxine, vitamin B6) kinase): enables, IEA

Identifier: GO:0031403
Synonyms: Li+ ion binding
Parent terms: is a alkali metal ion binding
